# WARS2-AS1

Organism: Homo sapiens
Source: Enrichr library lncHUB lncRNA Co-Expression
Set type: genes whose expression correlates most with the named gene across public RNA-seq samples
Resource: https://amp.pharm.mssm.edu/lnchub/

Genes (100):
ADAT2, AGO3, ANKAR, ANKRD36, ANKRD36B, ANKRD61, ARID1B, ARL17A, ARL17B, BTBD18, C11orf65, C5orf63, C6orf163, CATSPER2, CCDC14, CLHC1, CYB5R5, DDX17, DNHD1, EBLN2, GCNT7, GDAP2, HELZ, INO80D, LRIG2,
LRRC37A, LRRC37A2, MGA, MSH5, MYSM1, N4BP2L2, NHLRC2, NKTR, NOTCH2, NPIPB5, NPIPB6, NPIPB8, NPIPB9, OCLM, OGT, POU5F2, RBM12B, RC3H1, RNPC3, RPAP2, SEC22B, SHPRH, SLC35E2A, SMG1, SPDYE1,
SPDYE16, SPDYE2, SPDYE2B, SPDYE5, SPDYE9, SREK1, SRSF11, TAS2R13, TAS2R19, TAS2R20, TAS2R30, TAS2R31, TAS2R4, TCEANC2, TNRC6B, TRIM66, TRMT13, TSEN2, TSSK3, TSSK4, TUT4, TYW5, UBN2, USP45, WARS2,
WDPCP, WDR27, ZBTB37, ZMYM6, ZNF141, ZNF169, ZNF207, ZNF26, ZNF326, ZNF345, ZNF451, ZNF493, ZNF506, ZNF518A, ZNF546, ZNF697, ZNF717, ZNF782, ZNF789, ZNF808, ZNF81, ZNF816-ZNF321P, ZNF852, ZNF891, ZRANB2
